# glucosyltransferase activity (GO:0046527)

Organism: Homo sapiens
Source: miEAA, GO Annotations indirect mature

microRNAs (94):
- hsa-miR-122-5p
- hsa-miR-1236-3p
- hsa-miR-1237-5p
- hsa-miR-124-3p
- hsa-miR-125a-3p
- hsa-miR-125b-2-3p
- hsa-miR-1266-5p
- hsa-miR-128-3p
- hsa-miR-1286
- hsa-miR-1302
- hsa-miR-143-5p
- hsa-miR-155-5p
- hsa-miR-183-5p
- hsa-miR-1908-5p
- hsa-miR-191-5p
- hsa-miR-192-5p
- hsa-miR-215-3p
- hsa-miR-216a-3p
- hsa-miR-216a-5p
- hsa-miR-216b-5p
- hsa-miR-2355-3p
- hsa-miR-24-3p
- hsa-miR-26b-5p
- hsa-miR-296-3p
- hsa-miR-30a-5p
- hsa-miR-3135b
- hsa-miR-3150b-3p
- hsa-miR-3173-3p
- hsa-miR-3180
- hsa-miR-3180-3p
- hsa-miR-3196
- hsa-miR-328-5p
- hsa-miR-340-5p
- hsa-miR-3652
- hsa-miR-3664-5p
- hsa-miR-3681-3p
- hsa-miR-3915
- hsa-miR-3928-3p
- hsa-miR-3934-3p
- hsa-miR-4257
- hsa-miR-4271
- hsa-miR-4284
- hsa-miR-4298
- hsa-miR-4430
- hsa-miR-4488
- hsa-miR-4518
- hsa-miR-4533
- hsa-miR-455-3p
- hsa-miR-4648
- hsa-miR-4697-5p
- hsa-miR-4710
- hsa-miR-4722-5p
- hsa-miR-4725-3p
- hsa-miR-4735-5p
- hsa-miR-4747-5p
- hsa-miR-4753-5p
- hsa-miR-4755-3p
- hsa-miR-4784
- hsa-miR-4795-5p
- hsa-miR-491-3p
- hsa-miR-500b-3p
- hsa-miR-504-3p
- hsa-miR-5190
- hsa-miR-5196-5p
- hsa-miR-539-5p
- hsa-miR-552-3p
- hsa-miR-5692a
- hsa-miR-5698
- hsa-miR-576-5p
- hsa-miR-646
- hsa-miR-6499-3p
- hsa-miR-6511b-5p
- hsa-miR-663a
- hsa-miR-6733-3p
- hsa-miR-6750-5p
- hsa-miR-6758-5p
- hsa-miR-676-3p
- hsa-miR-6768-3p
- hsa-miR-6773-3p
- hsa-miR-6780b-5p
- hsa-miR-6783-5p
- hsa-miR-6787-3p
- hsa-miR-6787-5p
- hsa-miR-6811-5p
- hsa-miR-6816-5p
- hsa-miR-6822-5p
- hsa-miR-6823-5p
- hsa-miR-6847-5p
- hsa-miR-6879-3p
- hsa-miR-6885-5p
- hsa-miR-6891-5p
- hsa-miR-766-5p
- hsa-miR-8062
- hsa-miR-873-5p
